# peptide biosynthetic process

Organism: Sus scrofa
Source: Gene Ontology annotations
Aspect: biological process
Evidence codes: IEA electronic annotation

The chemical reactions and pathways resulting in the formation of peptides, compounds of 2 or more (but usually less than 100) amino acids where the alpha carboxyl group of one is bound to the alpha amino group of another. This may include the translation of a precursor protein and its subsequent processing into a functional peptide.

Genes annotated directly (2):
- FURIN (furin, paired basic amino acid cleaving enzyme): involved in, IEA
- PCSK1 (proprotein convertase subtilisin/kexin type 1): involved in, IEA

Further genes annotated to more specific terms (11):
- AASDH (aminoadipate-semialdehyde dehydrogenase)
- GCLC (glutamate-cysteine ligase catalytic subunit)
- GSS (glutathione synthetase)
- KLK5 (kallikrein related peptidase 5)
- GCLM (glutamate-cysteine ligase modifier subunit)
- BDH2 (3-hydroxybutyrate dehydrogenase 2)
- GGT1 (gamma-glutamyltransferase 1)
- KLK7 (kallikrein related peptidase 7)
- CNDP2 (carnosine dipeptidase 2)
- ELANE (elastase, neutrophil expressed)
- SLC1A1 (solute carrier family 1 member 1)

Identifier: GO:0043043
Synonyms: peptide anabolism; peptide biosynthesis; peptide formation; peptide synthesis
Parent terms: is a peptide metabolic process; is a biosynthetic process
Child terms with annotated genes: antimicrobial peptide biosynthetic process (3); nonribosomal peptide biosynthetic process (8)
